GO term: triterpenoid biosynthetic process
Species: Homo sapiens
Database: Gene Ontology annotations
Description: The chemical reactions and pathways resulting in the formation of triterpenoid compounds, terpenoids with six isoprene units.
Identifier: GO:0016104
Synonyms: triterpenoid anabolism; triterpenoid biosynthesis; triterpenoid formation; triterpenoid synthesis
Parent terms: is a triterpenoid metabolic process; is a terpenoid biosynthetic process
Aspect: biological process
Evidence codes: IEA electronic annotation

Genes annotated directly (1):
- LSS (lanosterol synthase): involved in, IEA
